Transcription factor: ZNF432 (zinc finger protein 432)
Species: Homo sapiens
Database: ChEA3 tissue library, endocrine glands
Content: genes co-expressed with the factor in samples of this tissue

Co-expressed genes (300):
RP13-198D9.4, CTRC, BCL2L14, BCL7A, USP9YP4, IGHVII-44-3, SDR42E1, SHISAL2A, RPL21P33, DNAJC2, EEF1A1P10, C5AR2, OR1AB1P, EEF1B2P3, NME4, PODNL1, NPC1L1, MTCO3P21, ZNF670-ZNF695, AC098614.2, DMBX1, FMO3, MPP4, PIWIL2, RP4-673D20.3,
RP11-253E3.1, ZNF19, LANCL3, MLKL, KCNV1, RPL31P7, SPATA33, CHCHD5, PEAK3, FSD1L, ZNF583, RP11-597G23.1, NAGPA, PPIL6, OR7E94P, HEMK2, ST20-MTHFS, TPH2, TMC7, TMEM217, MRPL50P2, MIGA2, IFI35, ACTR3C, RP4-701O16.5,
ZNF749, LIN7B, CTB-159G17.3, ANKUB1, PCDHGA8, TCERG1, MPZL3, METTL22, TIMM10B, SLCO1A2, MAS1, HMGN2P4, ARL5C, C2orf92, GLIPR1L2, HSPA9P1, ABHD1, ZNF551, RTBDN, CFAP20DC, C2orf80, ABCB9, DAZAP2P1, AC008264.4, SLC17A8,
PATE4, LEAP2, CDC20P1, TMPRSS7, ZNF773, TP53INP2, ERP29P1, RPS2P35, KBTBD8, AC090804.1, RPSAP17, AKR1D1, CTD-2583A14.9, CCDC28B, CRCP, PSMG4, TLCD2, RP11-409K15.1, RPS2P52, HMGN2P27, PRELID2, AC009060.2, C6orf141, RP11-820K3.2, SPATA31C1,
PTTG2, MS4A10, DDX56, MTCO2P2, MTCO2P15, ANKRD10, EXOSC2, RP11-272G22.2, RPL29P33, SPACA9, RP11-277B15.1, HNRNPCP4, RP11-570P14.1, ZNF114, TUBB7P, RP11-509M23.1, RP11-972K6.1, KIRREL3, RPL21P28, LSM11, REEP2, SLC6A4, PLA2G4D, RGPD4, CDK4P1,
RP11-180P8.5, RP11-166B2.1, RPL5P6, KLHL33, MAMDC4, SPDYA, RPL21P8, RP11-196I18.3, PMS2P5, TUBBP10, CLNK, BEND2, AC156455.2, PTTG1, TAF3, RPUSD4, CTD-2192J16.24, EEF1A1P42, LIN37, OSR2, BAIAP2L1, AP005901.1, CCDC34, GOLGA6L1, RASA2,
SHQ1, BUD23, DGKE, DNAJC18, TPK1, RPS27P29, RP11-555K12.2, BTBD19, CTD-2651B20.5, H3P36, PUS10, CRYBB2, MGC2752, PHACTR3, BSND, CHMP4C, RPS2P4, WHR1, RPL21P131, MTHFS, ZNF397, RMI2, NUDT15, UPK3B, ONECUT1,
AC017081.1, AC017081.3, RP1-182O16.1, RP1-228H13.1, TMEM130, SPIN4, RP3-403A15.5, FOXRED2, REXO1L1P, MYEF2, CENPN, IMPG2, LDHAL6A, ARF1P2, RP11-313P13.4, NSUN7, RAB9A, WDR97, COLEC12, CLUL1, ATP6V0A2, ZNF850, EEF1GP3, DEPDC5, ZNF527,
IRGM, BORCS8, HRG, GLI4, CMSS1, RP11-613F7.1, C1orf52, TYW5, HHIPL1, RP11-797H7.1, RFC2, COL28A1, TCF7L2, TSPAN10, CADPS, TRMT61B, AL354822.1, DAOA, MAML3, CYP51A1P1, CHKB-CPT1B, PGM2L1, KCTD21, ALOX15, RP11-211N8.3,
ARHGAP26, SLC7A10, FAM47B, MTHFD2P2, RCSD1, GPR26, STAG3L2, CTD-2547L16.3, GAPDHP62, UBE2V2, TP53RK, VTI1A, RPS12P26, COX4I1P2, CDC20, CFAP92, DPF2, ARMC9, RP11-57C19.2, RP5-961K14.2, ST13P15, TUSC3, CNGA1, ELOC, RP11-9D8.1,
PCDHA9, HSPB2-C11orf52, RP5-1000K24.2, HSPB2, HOXA7, GIMAP2, NDNF, THOC5, RP11-111F16.2, AC092933.4, OPRD1, PDE6A, RP4-803A2.1, EEF1GP7, LRFN1, SPMIP5, HMGN2, TRIM73, AGXT, MRPS7, RP11-44F14.1, GAPDHP72, HDHD3, ASPSCR1, MTND4P30,
RPS4XP17, RP11-16L9.1, RP11-79P5.3, BLOC1S4, SCART1, ZNF766, CTD-2369P2.12, UIMC1, ZC3H18, FBXO48, TPSB2, PEBP1P2, ZNF180, PRSS27, OTX1, ZBP1, NDE1, RP11-7D5.2, LTO1, ANAPC13, CFAP418, METTL2B, RNF7, CDH18, METTL16
